Relations of Homo sapiens MRGPRX3 in curated interaction databases, through Pathway Commons

MRGPRX3 interacts with C3orf52 (IntAct/BioGRID) [PMID 32296183].